# Lhx3 (LIM homeobox protein 3)

Organism: Mus musculus
Source: RegNetwork

Targets (406):
1700028P15Rik, 1700044C05Rik, 1700111N16Rik, 1810007C17Rik, 2210420H20Rik, 2610028E06Rik, 4930402F11Rik, 4930405J17Rik, 4930428E07Rik, 4930598F16Rik, 4931429L15Rik, 4932412D23Rik, 4933402C06Rik, 6430710C18Rik, A330033J07Rik, A330048O09Rik, A430088P11Rik, Aamdc, Acvr1, AI118078, Ap3b1, Ap4b1, Arhgap44, Arid3b, Baz1a,
BC055402, C330018D20Rik, Cadm1, Calcoco1, Ccdc149, Cdh2, Cdkn2a, Cerox1, Chic1, Chn2, Clcn5, Cntn4, Comtd1, Cpsf4l, Cxxc4, Cyld, D130009I18Rik, D16Ertd519e, D7Ertd443e, Dbx1, Dennd1b, Dlx6os1, Drgx, Dspp, E330012B07Rik,
Ebf3, Ecm1, En1, Epyc, Esr1, Fcgrt, Fli1, Gast, Gata3un, Gatb, Gm10280, Gm10466, Gm10677, Gm10745, Gm12295, Gm13490, Gm18409, Gm19757, Gm3230, Gm5086, Gm6277, Gm6878, Hectd4, Hoxc13, Hrct1,
Hs3st2, Il1rapl1, Immp1l, Intu, Irf9, Irgc, Irx6, Kcnk9, Kcns1, Kis2, Klhl2, Krt32, Lamc3, Lcmt2, Ldb1, Ldb2, Lgr5, Lix1, Lrrc15, Lrrc3b, Marchf4, Mecom, Medag, Meis1, Mir105,
Mir106a, Mir10a, Mir124-2hg, Mir1892, Mir1893, Mir18b, Mir1901, Mir1942, Mir1956, Mir195b, Mir1961, Mir1971, Mir19b-2, Mir20b, Mir2136, Mir3098, Mir343, Mir3470b, Mir3472, Mir363, Mir378c, Mir3966, Mir3971, Mir467f, Mir5101,
Mir5104, Mir5106, Mir5112, Mir5116, Mir5130, Mir6239, Mir6240, Mir6244, Mir6335, Mir6355, Mir6356, Mir6374, Mir6375, Mir6377, Mir6391, Mir6394, Mir6400, Mir6410, Mir6414, Mir6538, Mir687, Mir694, Mir704, Mir705, Mir759,
Mir767, Mir804, Mir9-2, Mir92-2, mmu-let-7a-2-3p, mmu-let-7a-5p, mmu-let-7g-3p, mmu-let-7g-5p, mmu-miR-101a-3p, mmu-miR-101a-5p, mmu-miR-106a-3p, mmu-miR-106a-5p, mmu-miR-10a-3p, mmu-miR-10a-5p, mmu-miR-1186b, mmu-miR-1198-3p, mmu-miR-1198-5p, mmu-miR-128-1-5p, mmu-miR-128-3p, mmu-miR-129-2-3p, mmu-miR-129-5p, mmu-miR-130a-3p, mmu-miR-130a-5p, mmu-miR-133a-3p, mmu-miR-133a-5p,
mmu-miR-135a-2-3p, mmu-miR-135a-5p, mmu-miR-139-3p, mmu-miR-139-5p, mmu-miR-148a-3p, mmu-miR-148a-5p, mmu-miR-15b-3p, mmu-miR-15b-5p, mmu-miR-16-2-3p, mmu-miR-16-5p, mmu-miR-17-3p, mmu-miR-17-5p, mmu-miR-181a-2-3p, mmu-miR-181a-5p, mmu-miR-181b-2-3p, mmu-miR-181b-5p, mmu-miR-182-3p, mmu-miR-182-5p, mmu-miR-18b-3p, mmu-miR-18b-5p, mmu-miR-190b-3p, mmu-miR-190b-5p, mmu-miR-191-3p, mmu-miR-191-5p, mmu-miR-1948-3p,
mmu-miR-1948-5p, mmu-miR-1964-3p, mmu-miR-1964-5p, mmu-miR-196a-1-3p, mmu-miR-196a-5p, mmu-miR-199a-3p, mmu-miR-199a-5p, mmu-miR-19b-2-5p, mmu-miR-19b-3p, mmu-miR-1a-2-5p, mmu-miR-1a-3p, mmu-miR-208a-3p, mmu-miR-208a-5p, mmu-miR-208b-3p, mmu-miR-208b-5p, mmu-miR-20b-3p, mmu-miR-20b-5p, mmu-miR-210-3p, mmu-miR-210-5p, mmu-miR-22-3p, mmu-miR-22-5p, mmu-miR-23a-3p, mmu-miR-23a-5p, mmu-miR-290-3p, mmu-miR-290-5p,
mmu-miR-291a-3p, mmu-miR-291a-5p, mmu-miR-291b-3p, mmu-miR-291b-5p, mmu-miR-292-3p, mmu-miR-292-5p, mmu-miR-293-3p, mmu-miR-293-5p, mmu-miR-294-3p, mmu-miR-294-5p, mmu-miR-295-3p, mmu-miR-295-5p, mmu-miR-297b-3p, mmu-miR-297b-5p, mmu-miR-297c-3p, mmu-miR-297c-5p, mmu-miR-3057-3p, mmu-miR-3057-5p, mmu-miR-3058-3p, mmu-miR-3058-5p, mmu-miR-3064-3p, mmu-miR-3064-5p, mmu-miR-3076-3p, mmu-miR-3076-5p, mmu-miR-3077-3p,
mmu-miR-3077-5p, mmu-miR-3081-3p, mmu-miR-3081-5p, mmu-miR-3083-3p, mmu-miR-3083-5p, mmu-miR-3084-3p, mmu-miR-3084-5p, mmu-miR-3088-3p, mmu-miR-3088-5p, mmu-miR-3092-3p, mmu-miR-3092-5p, mmu-miR-3096a-3p, mmu-miR-3096a-5p, mmu-miR-3099-3p, mmu-miR-3099-5p, mmu-miR-30d-3p, mmu-miR-30d-5p, mmu-miR-3109-5p, mmu-miR-32-3p, mmu-miR-32-5p, mmu-miR-324-3p, mmu-miR-324-5p, mmu-miR-345-3p, mmu-miR-345-5p, mmu-miR-34b-3p,
mmu-miR-34b-5p, mmu-miR-34c-3p, mmu-miR-34c-5p, mmu-miR-3544-3p, mmu-miR-3544-5p, mmu-miR-363-3p, mmu-miR-363-5p, mmu-miR-365-1-5p, mmu-miR-365-3p, mmu-miR-425-5p, mmu-miR-455-3p, mmu-miR-455-5p, mmu-miR-465b-3p, mmu-miR-465b-5p, mmu-miR-465c-3p, mmu-miR-465c-5p, mmu-miR-466a-3p, mmu-miR-466a-5p, mmu-miR-466d-3p, mmu-miR-466d-5p, mmu-miR-466i-3p, mmu-miR-466i-5p, mmu-miR-467d-3p, mmu-miR-467d-5p, mmu-miR-468-3p,
mmu-miR-468-5p, mmu-miR-493-3p, mmu-miR-493-5p, mmu-miR-499-3p, mmu-miR-499-5p, mmu-miR-504-3p, mmu-miR-504-5p, mmu-miR-505-3p, mmu-miR-505-5p, mmu-miR-551b-3p, mmu-miR-551b-5p, mmu-miR-5615-3p, mmu-miR-5615-5p, mmu-miR-5616-3p, mmu-miR-5616-5p, mmu-miR-5623-3p, mmu-miR-5623-5p, mmu-miR-592-3p, mmu-miR-592-5p, mmu-miR-598-3p, mmu-miR-598-5p, mmu-miR-669a-3p, mmu-miR-669a-5p, mmu-miR-669c-3p, mmu-miR-669c-5p,
mmu-miR-670-3p, mmu-miR-670-5p, mmu-miR-671-3p, mmu-miR-671-5p, mmu-miR-677-3p, mmu-miR-677-5p, mmu-miR-680, mmu-miR-684, mmu-miR-701-3p, mmu-miR-701-5p, mmu-miR-7a-2-3p, mmu-miR-7a-5p, mmu-miR-9-3p, mmu-miR-9-5p, mmu-miR-92a-2-5p, mmu-miR-92a-3p, Morc4, Mroh5, Msx1os, Nono, Nr2f2, Nrep, Nt5c2, Ntng2, Nudcd1,
Nup153, Omd, Otx2os1, Pacsin3, Pcsk2os2, Pdzrn3, Pgrmc1, Pid1, Pitx2, Pno1, Pou4f1, Ppargc1a, Psmc6, Rbm41, Rbpms2, Rgs7, Rlf, Rmi1, Rnf152, Rorb, Rpph1, Rpusd4, Sack1b, Satb1, Scg2,
Scrt2, Sdr42e1, Shox2, Slc19a3, Slc24a4, Slc25a51, Slc6a5, Snord67, Ssbp3, Stt3a, Syt1, Tktl2, Tmem183a, Tmem35b, Tmprss11e, Tnmd, Tnpo1, Tph1, Trp63, Ttc36, Ubac1, Ubn2, Uncx, Usp2, Uts2b,
Veph1, Vstm2l, Zeb2, Zfpm1, Zic3, Zmynd8
